classic maple syrup urine disease
Homo sapiens, GenCC gene-disease validity submissions

Identifier: MONDO:0017051

Genes (3):
- BCKDHB (branched chain keto acid dehydrogenase E1 subunit beta): supportive (autosomal recessive, Orphanet) PMID:20301495
- DBT (dihydrolipoamide branched chain transacylase E2): supportive (autosomal recessive, Orphanet) PMID:20301495
- BCKDHA (branched chain keto acid dehydrogenase E1 subunit alpha): supportive (autosomal recessive, Orphanet) PMID:20301495
